Organism: Danio rerio
Source: Gene Ontology annotations
Aspect: molecular function
Evidence codes: IBA biological aspect of ancestor; IEA electronic annotation

Genes annotated directly (1):
- nthl1 (nth-like DNA glycosylase 1): enables, IBA; IEA

GO term: oxidized pyrimidine nucleobase lesion DNA N-glycosylase activity
Catalysis of the removal oxidized pyrimidine bases by cleaving the N-C1' glycosidic bond between the oxidized pyrimidine and the deoxyribose sugar. The reaction involves formation of a covalent enzyme-pyrimidine base intermediate. Release of the enzyme and free base by a beta-elimination or a beta, gamma-elimination mechanism results in the cleavage of the DNA backbone 3' of the apyrimidinic (AP) site.
Identifier: GO:0000703
Synonyms: oxidized pyrimidine base lesion DNA N-glycosylase activity
Parent terms: is a oxidized base lesion DNA N-glycosylase activity
